Organism: Gallus gallus
Source: Gene Ontology annotations
Aspect: molecular function
Evidence codes: IEA electronic annotation

Genes annotated directly (1):
- TDG (thymine DNA glycosylase): enables, IEA

GO term: G/T mismatch-specific thymine-DNA glycosylase activity
Hydrolyzes mismatched double-stranded DNA and polynucleotides, releasing free thymine and leaving an apyrimidinic (AP) site.
Identifier: GO:0141016
Parent terms: is a pyrimidine-specific mismatch base pair DNA N-glycosylase activity
